# viral budding via host ESCRT complex

Organism: Xenopus laevis
Source: Gene Ontology annotations
Aspect: biological process
Evidence codes: IEA electronic annotation

Viral budding which uses a host ESCRT protein complex, or complexes, to mediate the budding process.

Genes annotated directly (2):
- vps37b.L (VPS37B, ESCRT-I subunit L homeolog): acts upstream of or within, IEA
- vps37b.S (VPS37B, ESCRT-I subunit S homeolog): acts upstream of or within, IEA

Identifier: GO:0039702
Parent terms: is a viral budding
